TBX1 (T-box transcription factor 1)
Homo sapiens, ChEA3 tissue library, lung

Content: genes co-expressed with the factor in samples of this tissue

Co-expressed genes (300):
PLEKHG5, B4GALNT4, GNAT3, PDE2A, RELN, JAG2, HOXD9, MMRN1, OLIG2, BMX, KBTBD11, ZNF692, MARCKSL1, FOXI1, ARHGEF19, HOXC5, AC009336.19, ANGPT2, RAC3, TUBB2B, SEMA6C, SIX2, MSTN, PROX1, ARVCF,
COL9A3, ESPN, TRPM5, MYLK2, RGS13, CBLN2, POU2AF2, EMILIN3, PODXL2, HOXD3, RAD21, EPHB4, IGSF21, DMRT2, DLL1, CCHCR1, ADGRB2, CELSR2, TAS1R3, UBE2QL1, PARP1, MEX3A, ETNK2, PKHD1L1, ILF3,
KCNIP1, UCKL1, CHAT, CADM4, RP11-834C11.12, HOXC12, FLT4, ADAM11, IGSF9, TIE1, VANGL2, TEX14BP, EFNB3, SLC6A10P, ARHGAP33, ASCL2, HMX1, PRR36, ATAT1, ANKRD13B, SERTAD4, KCNQ4, ABCA4, SEPHS1, GNG13,
HMGN1, CBX2, OGDHL, DCST2, SEPTIN3, C1QL4, UTS2R, RP11-477L16.2, RCC2, EHMT2, PHF13, TAS2R42, GPC2, PDZD4, ZNF512B, HDAC2, CCDC188, RBM38, H2BW1, LSM14B, HMX3, OTX1, TMEM74, CERS6, TXNDC5,
LARGE2, CEP131, PLCG1, PAK6, CBS, PDIA2, PLSCR4, EFEMP1, ST8SIA2, CDH22, AZGP1P1, KLHDC3, ZBTB12, VCX, DCAF12L2, COL11A2, VARS2, TFAP2B, HOXC11, CLSTN1, SPTBN2, SNX18P8, COL2A1, TCF3, FBXO41,
HIP1R, KLHL17, NMU, TAS2R38, PCNT, PRXL2A, DEK, POU2F3, KAT2A, EBF4, MAGEF1, EFNA3, PRB2, RING1, LRRC1, SOX9, PRRC2A, LL0XNC01-240C2.1, EPOP, KIF1A, LRRC56, HOXD13, HOXC9, SMG7, HEPACAM2,
SRRT, CDH24, RHPN1, KRT28, GALNT15, GIT1, TSPOAP1, DUS1L, HMGB2, RTN4R, TRIL, RP11-434C1.4, AC093838.4, DSCC1, DPYSL5, CRACR2B, OLIG1, SPINDOC, KCNB2, ATAD2, NYAP1, DDR1, HELT, SCRIB, DCAF12L1,
LRRC45, UBTF, MCM3, HMX2, MDC1, EML2, PIMREG, PATZ1, ZNF853, ZCCHC12, HOXC10, EPHB3, TLL1, KCNH3, KLHL29, CSPG5, CTA-444M12.3, LIG1, AVIL, ZNF318, IGHVII-60-1, RGL2, RP11-554D15.2, NTN1, CHERP,
SMARCD2, TET3, TLX1, NGFR, PPFIA3, EPCAM, PLEKHG4B, AC024937.6, GAL, CYTH2, ROGDI, MTA2, RXRB, NKAIN1, ADGRL1, NRTN, SMYD2, SS18L1, CLPSL2, TMEM237, SNRPFP2, SMARCB1, KIFC2, TRAF4, MSH5-SAPCD1,
STRN4, GALNT14, PASK, MACROD1, HOXC13, NXPH4, TMEM52, SCNN1D, CCDC74B, DUX4L27, LMNB1, POU2AF3, DDX39B, ATP13A2, STMN1, AARS2, INTS11, GNL1, ASPNAT, CLK2, QRICH2, HOXA9, HOXC4, PALD1, GID8,
SOWAHA, NECTIN1, MTA1, EHF, NOC2L, EPHA7, TESMIN, DHX9, HSP90AB1, IRAG2, WASH3P, ACAP3, HNRNPA3, KIF26A, GLP1R, WRNIP1, PTOV1, YBX2, DTX3, RTKN, CDK5R1, GALNT18, SPINK6, SLC29A1, UBQLN4,
POU4F1, RP11-274E6.1, CRISPLD1, ATAD3B, GXYLT1P3, SEC14L1, RECQL4, SMPD4, PRR5-ARHGAP8, TMTC4, ATL2, TFDP1, C2CD4C, PLCH2, KCNJ4, RASGEF1C, MACROH2A2, TMEFF1, MEN1, CDCA5, MELTF, ADNP2, PLEKHB1, HNRNPD, CCDC92B
